Organism: Mus musculus
Source: Gene Ontology annotations
Aspect: molecular function
Evidence codes: IBA biological aspect of ancestor; ISO sequence orthology

Genes annotated directly (1):
- Il9 (interleukin 9): enables, IBA; ISO

GO term: interleukin-9 receptor binding
Binding to an interleukin-9 receptor.
Identifier: GO:0005140
Parent terms: is a cytokine receptor binding; is a growth factor receptor binding
